hsa-miR-545
Homo sapiens, Harmonizome dataset TargetScan Predicted Nonconserved microRNA Targets

microRNA 545. microRNAs (miRNAs) are short (20-24 nt) non-coding RNAs that are involved in post-transcriptional regulation of gene expression in multicellular organisms by affecting both the stability and translation of mRNAs. miRNAs are transcribed by RNA polymerase II as part of capped and polyadenylated primary transcripts (pri-miRNAs) that can be either protein-coding or non-coding. The primary transcript is cleaved by the Drosha ribonuclease III enzyme to produce an approximately 70-nt stem-loop precursor miRNA (pre-miRNA), which is further cleaved by the cytoplasmic Dicer ribonuclease to generate the mature miRNA and antisense miRNA star (miRNA*) products. The mature miRNA is incorporated into a RNA-induced silencing complex (RISC), which recognizes target mRNAs through imperfect base pairing with the miRNA and most commonly results in translational inhibition or destabilization of the target mRNA. The RefSeq represents the predicted microRNA stem-loop. [provided by RefSeq, Sep 2009] (NCBI Entrez Gene Database, 664614)

Link: http://www.targetscan.org/cgi-bin/targetscan/vert_70/targetscan.cgi?mirg=hsa-miR-545
Set type: microRNA
Association: target gene-microRNA associations predicted using nonconserved miRNA seed sequences
Measurement: association by computational motif search

Genes (538):
SYT14, CYP2C9, TP53BP1, PSG1, PZP, PPA1, PCDHB6, EFCAB5, SLC25A41, TASOR2, USP47, PCDHB10, CCPG1, ANKRD7, HCFC2, PRDX3, SC5D, OSBPL10, SLC60A2, RRM2B, GCM2, GAPT, ARHGAP45, LYVE1, RPL18,
TBX19, BCCIP, DPY19L4, RSRC1, FAM174A, NANP, TUBB1, HASPIN, IGFLR1, BBS10, SNAI2, MAGEB16, ARL13A, PIWIL4, G3BP2, WFDC12, VPS13A, NUP133, KCTD4, RPF1, TMPRSS11D, PI4K2A, SDHAF3, EIF3CL, WBP2,
EIF3C, LRRC8D, CLDN23, NUP62, STMN1, C15orf40, C1GALT1C1, SGSM1, ATOH8, DENND1B, ADIPOR1, RNF6, KIR2DL5B, RBMS3, CEP57L1, STAP1, RYR2, SLC14A1, MRPL3, ICE2, TMX1, FAM8A1, ERBIN, TRPM7, LAMP2,
PTGDR2, PALLD, H2AZ2, FZD6, SNTN, UBR3, CEACAM5, POTEM, RIF1, SOS2, FAM241A, B3GNT5, SFMBT1, ANKS1B, FOXN2, TRAPPC3L, PBOV1, TUBGCP3, TGDS, DR1, SLC16A1, HNF4A, ANKRD55, RNF128, CCDC89,
CHP2, HTR7, NCBP2, MTERF1, COX14, TNFSF13B, VCAM1, SLC22A5, RPL15, PTPRK, OGFOD3, ATP6V0A2, PLAG1, NEUROD1, TIRAP, TTC39C, MMP8, ADGRF4, RNF212, DBX2, TCAIM, MRGPRX2, PTAFR, SYT15, RLN2,
CCDC142, LRRC49, ZCCHC13, AKAIN1, KIDINS220, EAF1, NRL, AQP9, SIGLEC10, SCP2, SCARF1, TSPYL1, ZNF417, LCTL, CFAP65, DUSP1, ATP6V1G2, LAMTOR5, DISC1, COL6A5, BNC2, TUBE1, MAGED1, SLC22A20P, TFDP1,
CLYBL, MRPS28, EIF1AY, TSPAN2, PBK, FGF5, ZNF266, INTS2, SVIP, DYNC1LI1, CARD8, MYPN, ZNF587, IFT70B, TMEM215, RASGRP1, XPR1, OTUD1, KNDC1, ABCC5, TRAPPC8, ITGB1, KCND2, NOTCH2, NTSR2,
MSRB1, TMEM185A, MMADHC, H2BW2, SLC25A29, RNASEL, WDR25, MPC2, SAR1B, TLR8, PIN4, MAGEB3, UHRF1, VCPIP1, GPLD1, ZNF546, SPECC1, ZNRF2, ABHD10, ANKIB1, ZNF230, DEPTOR, FBXL3, ZNF578, SLC30A9,
CCDC125, GAB3, ATF1, CEBPZ, CAMK2D, UBOX5, SLC35A5, PLEKHA8, BECN1, PICALM, ZMYND19, PPP3R2, IL12B, SNRPB2, CNR2, IKZF5, SPC25, FBXO45, ZFP14, GRAMD2B, GLIPR1L2, LRTOMT, NSD3, EGFL8, SLC41A2,
C7orf57, FARS2, ARL4A, C8orf44, IGF2BP1, HSD3B2, CD300C, GART, MTF1, ALS2CL, SERPINB8, ARG1, PIK3R5, GNAQ, ZNF814, TDRP, CUL9, TMEM50A, MICU3, RPL28, ATF2, SEPTIN10, ARID1B, PRLR, C3orf38,
DNAJC25-GNG10, TBC1D8B, RAB2B, PSG9, DCUN1D5, GNG10, ERC2, FGD6, DUSP28, PPM1B, KRABD5, MYNN, GZF1, GRSF1, PGRMC2, IRF8, SVEP1, HMGCS1, FAS, KLF2, MS4A13, NUSAP1, LRRK1, HGF, OCLN,
PRPF39, AMDHD1, PRKD3, TFG, TCEA1, ZNF596, SDHAF1, ZNF333, GCLC, KLRD1, DIP2C, ZNF280C, CALCB, CTNNB1, CUL3, ZC3HAV1, CXCL16, ECT2, WTAP, ENPP2, GSTM3, RNF10, WRAP73, BMPR2, ARPC5,
DDX43, PCDHB14, SIKE1, SLC15A5, NIPSNAP3B, KRTAP4-6, SLC37A3, KDM7A, PRCD, FAM110C, FBXO41, CMPK2, DPM1, HMGB1, SMIM13, PTGS2, SLC13A3, UGT3A1, FGF8, MAP3K1, FBXO30, IL4R, RHOG, ZNF704, ANKRD44,
ESRP1, SCO1, ITGA1, SNAP29, TCAF2, ACSS2, SPDL1, GREM2, BAMBI, RADX, RAPGEF4, UNG, ELOA2, MKX, LMTK2, CNGB1, MYL12B, PTPN12, ADH1B, OOEP, TMEM237, VAPB, ACTR10, C2CD5, NBEAL1,
ZMAT4, TM6SF1, RAB11A, ASB7, CCNA2, C18orf32, STK38L, DAPK1, CYP1B1, TACR1, SNX18, ST7L, CLDN11, PCDHGA11, RPS6KC1, LRRC31, CDCP1, TANC1, IRF4, SNIP1, PDPN, DLX5, SRPK1, B4GALNT4, NOB1,
ILDR2, CCDC179, FBXO22, RBMS2, HDAC2, SLC13A1, PCMT1, ZC3H13, NSUN6, TMEM41B, DEK, MTMR9, ILF2, TSNAX, SYNJ2BP, PARD6G, PARD6B, KALRN, MARCHF5, TP53, MAP3K7, SEPTIN2, GPD2, TLK1, CD36,
NUDT4, DAPP1, ZNF662, RALGAPA2, SPOCD1, DCAF4L2, RAB6D, CPPED1, SENP7, CERS3, TMTC1, BTLA, MME, SLC25A43, AADACL3, HMGN1, EARS2, ZNF879, SLAMF7, RSBN1, GIPC1, MPV17L, P4HA1, NANOS1, DUSP19,
OR9Q1, BRD2, CALCR, ELP6, COL10A1, HINT3, RPL17-C18orf32, SPDYE3, RMI2, CEP20, CA13, MTCH2, S100PBP, AKAP1, CISD3, PTPRJ, UBA5, NCOA3, HSPA2, KRTAP9-4, UCHL1, SMIM14, TMPRSS2, PDK3, VTI1A,
PARP16, CC2D2B, KLF10, PPIE, COL3A1, EXD2, ELOVL4, USP9X, LYSMD2, RTL5, LRRC17, ARL2BP, DNAL1, ARHGAP19, PDE11A, HDAC3, ATP9B, MT1A, SPINK6, KRTAP9-8, PPIL4, MSL3, ANK3, ZNF174, NTRK2,
EFR3A, KRTAP9-2, PSMA1, PRPF18, CYP4Z1, UFM1, PEMT, TGM3, NCAM2, HLTF, GTF2A2, GFI1B, KAT14, CBL, MARCKS, TTC33, ZNF223, SLC35F2, TIMM23, VPREB1, PXYLP1, EDRF1, KCNJ2, NIN, SIPA1L2,
FPR2, FKBP5, SPDYE6, TBX22, DCAF1, SPDYE5, MTCL3, C1orf216, MAP3K21, OTUD5, MT1E, KCNT2, ENSA, CDC42BPA, TMEM131, GPRIN3, ZNF367, ATXN3, SCML1, FNDC1, DDX20, CCNJL, EID1, ATAD3C, LRIT1,
MT1M, INIP, SLC35E1, DSG3, GPR180, DNAAF10, DDX46, RBSN, PLA2G12A, VWA5A, NME6, LRIT3, NDUFAB1
